# toxaphene

Organism: Homo sapiens
Source: DSigDB
Evidence: text mining of abstracts

Genes named with it (2):
- KRT6B (keratin 6B): PMID 23159199, 23178892, 23287694, 20589742, 24189104
- DDT (D-dopachrome tautomerase): PMID 23178892, 23770579, 22521219, 22341470, 22876912, 21485857
